# ANAPC7

Organism: Homo sapiens
Source: Enrichr library huMAP
Set type: proteins that physically interact with the named protein or belong to its complex
Resource: http://proteincomplexes.org/

Genes (9):
- ANAPC1 (anaphase promoting complex subunit 1)
- ANAPC10 (anaphase promoting complex subunit 10)
- ANAPC13 (anaphase promoting complex subunit 13)
- ANAPC15 (anaphase promoting complex subunit 15)
- ANAPC5 (anaphase promoting complex subunit 5)
- CDC16 (cell division cycle 16)
- CDC26 (cell division cycle 26)
- CDC27 (cell division cycle 27)
- FZR1 (fizzy and cell division cycle 20 related 1)
